Organism: Homo sapiens
Source: DISEASES (Jensen lab), knowledge channel; confidence from 1 to 5

Genes annotated directly (1):
- MAPT (microtubule associated protein tau): confidence 4, AmyCo

Term: Pick's disease
A frontotemporal dementia that is characterized by a spectrum of neuropsychiatric symptoms ranging from those that affect the patient's personality to those that cause a decline in cognitive function.
Identifier: DOID:11870
Synonyms: circumscribed lobar atrophy of the brain; circumscribed lobar brain atrophy; dementia in Pick's disease; dementia with lobar atrophy and neuronal cytoplasmic inclusions; Lobar Atrophy (Brain); Lobar Atrophy Of Brain
Parent terms: is a frontotemporal dementia
